Organism: Mus musculus
Source: Gene Ontology annotations
Aspect: biological process
Evidence codes: ISO sequence orthology

Genes annotated directly (1):
- Park7 (Parkinson disease (autosomal recessive, early onset) 7): involved in, ISO

GO term: guanine deglycation, glyoxal removal
The removal of glyoxal from a glycated guanine, to form glycolate and a deglycated guanine.
Identifier: GO:0106046
Parent terms: is a guanine deglycation
